microRNA set: positive regulation of branching morphogenesis of a nerve (GO:1905492)
Species: Rattus norvegicus
Database: miEAA, GO Annotations indirect mature

microRNAs (1):
rno-miR-132-3p
